iModulon: HutC iModulon
Species: Bradyrhizobium diazoefficiens USDA 110
Database: iModulonDB, dataset modulome
Regulator: HutC
Function: Histidine metabolism
Category: Amino acid
Overlap with the known regulon: precision 80%, recall 100%
Method: independent component analysis of an RNA expression compendium
Expression variance explained: 0.27%

Member genes:
- blr6250
- blr6245
- bll6241
- bll6243
- blr6249
- blr6248
- bll6242
- blr6244
- blr6247
- blr6246
